UBAP1 (Homo sapiens): relations recorded in curated interaction databases

UBAP1 interacts with ACTA2 (BioGRID) [PMID 22939629]; ATG16L1 (BioGRID) [PMID 37689310]; BICD2 (BioGRID) [PMID 28718761]; CDC37L1 (BioGRID) [PMID 22863883]; CTBP2 (BioGRID) [PMID 30585266]; ENO1 (BioGRID) [PMID 22658674]; ITGA5 (BioGRID) [PMID 26456826]; MAP3K1 (BioGRID) [PMID 25260751]; MOV10 (BioGRID) [PMID 22658674]; MYD88 (BioGRID) [PMID 28483816]; NEU4 (BioGRID) [PMID 33961781]; NXF1 (BioGRID) [PMID 22658674]; PDLIM7 (IntAct) [PMID 28514442]; PPIC (IntAct/BioGRID) [PMID 25416956]; PTPN23 (BioGRID) [PMID 21757351, 26456826, 27839950, 34761192]; RELCH (BioGRID) [PMID 22863883]; RNF43 (BioGRID) [PMID 35676246]; SHMT2 (BioGRID) [PMID 22658674]; SKP2 (BioGRID) [PMID 34237211]; TNIP2 (BioGRID) [PMID 27609421]; TRIM25 (BioGRID) [PMID 29117863]; TSG101 (IntAct/BioGRID) [PMID 21757351, 22405001, 24284069, 26344197, 26456826, 27609421 and 4 more]; UBA1 (IntAct) [PMID 25260751]; UBC (BioGRID) [PMID 19285159, 21757351, 26456826, 28190767]; UBE2N (IntAct) [PMID 25260751].
UBAP1 interacts with UBE2V1 (IntAct) [PMID 25260751]; UBQLN2 (BioGRID) [PMID 33277362]; VPS28 (IntAct/BioGRID) [PMID 21757351, 22405001, 24284069, 26186194, 28514442, 31203368 and 2 more]; VPS37A (IntAct/BioGRID) [PMID 21757351, 22405001, 24284069, 28514442, 31203368, 33961781]; VPS37B (IntAct/BioGRID) [PMID 28514442, 33961781]; WWP2 (BioGRID) [PMID 35331737]; XPO1 (BioGRID) [PMID 26673895]; ZFYVE16 (BioGRID) [PMID 34761192]; ZYX (BioGRID) [PMID 34079125].
UBAP1 is in a complex with TSG101 (IntAct) [PMID 14681455, 17145965, 18005716, 21757351, 22405001, 32424346]; VPS28 (IntAct) [PMID 14681455, 17145965, 18005716, 21757351, 22405001, 32424346]; VPS37A (IntAct) [PMID 14681455, 17145965, 18005716, 21757351, 22405001, 32424346]; VPS37B (IntAct) [PMID 14681455, 17145965, 18005716, 21757351, 22405001, 32424346]; VPS37C (IntAct) [PMID 14681455, 17145965, 18005716, 21757351, 22405001, 32424346]; VPS37D (IntAct) [PMID 14681455, 17145965, 18005716, 21757351, 22405001, 32424346].